GO term: immune response-regulating signaling pathway
Species: Canis lupus familiaris
Database: Gene Ontology annotations
Description: The cascade of processes by which a signal interacts with a receptor, causing a change in the level or activity of a second messenger or other downstream target, and ultimately leading to the activation, perpetuation, or inhibition of an immune response.
Identifier: GO:0002764
Synonyms: immune response-regulating signalling pathway
Parent terms: is a signal transduction; is a regulation of immune response
Child terms with annotated genes: immune response-activating signaling pathway (168); immune response-inhibiting signal transduction (10); immune response-regulating cell surface receptor signaling pathway (144)
Aspect: biological process
Evidence codes: IEA electronic annotation

Genes annotated directly: involved in, IEA (18):
A0A8I3MLE4 A0A8I3RS37 A0A8I3RS62 A1BG CTSH GP6 IGSF1 LAIR1 LAT2 LOC106559612 LOC119875990 LOC484306 LOC484309 LOC484314 LOC611446 NCR1 OSCAR VSTM1

Further genes annotated to more specific terms (180):
CD247, LOC100686711, MOG, PTPN22, TLR7, KIT, CD3D, SIVA1, BTNL2, IRAK1, LOC482199, A0A8I3NVJ3, LBP, NFATC2, KHDRBS1, THEMIS, CHUK, BAG6, IFIH1, PTGDR2, PRKCE, HAVCR2, INAVA, TRAF3IP3, VTCN1,
PRKCB, ITK, CLEC2B, PIK3AP1, LOC119877539, LAT, PRAM1, PRKD2, NFKBIA, CMKLR2, BTLA, BTN1A1, CD276, OAS3, FCER2, CD28, A0A8I3RZG6, RNF144A, FER, TIRAP, NOD2, NOS2, NLRP1, C5AR1, TLR8,
NR4A3, RELA, UNC93B1, RNF135, RGCC, SPPL3, TEC, DENND1B, IRAK2, FCER1G, ZAP70, TICAM1, ERMAP, CD4, RC3H2, RC3H1, NFKBIZ, LCK, LRTM1, PHB1, A0A8I3NH79, SYK, C3AR1, LOC106557878, OAS1,
IRF3, LCP2, BTK, MAVS, LOC100856021, FCER1A, DHX58, TLR9, CD14, TLR2, IPO5, A0A8I3PXC6, LIME1, KLRD1, CD3G, RNF31, RPS6KA3, GPLD1, MYD88, A0A8I3PCP6, NFAM1, TNIP2, ABL1, C5AR2, FCGR1A,
TIFA, SLC39A6, TRIM25, LRRC19, FYB1, CD19, EIF2B1, LOC119873404, RAB11FIP2, ALPK1, MALT1, SOS1, EIF2B2, A0A8I3P5W8, CD300LF, PTPRC, CD79A, A0A8I3PNS2, LOC100855449, BCL2, LOC482200, GPR33, ECSIT, PLCG2, NOD1,
PIGR, LACC1, ICOSLG, LOC100683252, BTN2A2, AP3B1, LY96, TICAM2, TIFAB, CD3E, CTLA4, CD40, BTNL9, IFNG, PYCARD, TLR3, VAV2, FFAR2, TXK, TLR4, MAPKAPK2, WNK1, TLR1, SH2B2, C3,
NR1H4, CMKLR1, CD79B, EIF2B5, NLRP6, FCGR2B, S100A14, FPR2, GATA3, CLEC12B, A0A8I3P6P0, HMGB1, BCL10, THEMIS2, TRIL, BLK, LOC478984, NCR3, MYO1G, LTB4R, VAV1, LOC119866326, CARD8, CGAS, SKAP1,
RIPK2, MAPKAPK3, LAX1, TLR5, CLPB
